Relations of Homo sapiens IFIT1 in curated interaction databases, through Pathway Commons

IFIT1 interacts with ACACA (IntAct/BioGRID) [PMID 21642987]; ACTB (BioGRID) [PMID 35831314]; ATG16L1 (BioGRID) [PMID 37689310]; CGAS (BioGRID) [PMID 30471916]; DCD (IntAct/BioGRID) [PMID 21642987]; EIF3E (BioGRID/HPRD) [PMID 10644362]; EP300 (BioGRID) [PMID 33742100]; EZH2 (BioGRID) [PMID 36517590]; GRPEL1 (IntAct/BioGRID) [PMID 21642987]; HNRNPC (IntAct/BioGRID) [PMID 21642987]; HSP90AA1 (IntAct/BioGRID) [PMID 21642987]; HSP90AB1 (IntAct/BioGRID) [PMID 21642987]; HSPA8 (BioGRID) [PMID 32687490]; HULC (BioGRID) [PMID 32572027]; IFIT1B (IntAct/BioGRID) [PMID 21642987]; IFIT2 (IntAct/DIP/BioGRID) [PMID 19416887, 21642987, 28514442, 33961781]; IFIT3 (IntAct/BioGRID/HPRD) [PMID 16189514, 21516116, 21642987, 25416956, 27107012, 30833792 and 1 more]; IFIT5 (BioGRID) [PMID 21642987]; IFNA10 (IntAct/BioGRID) [PMID 28514442, 33961781]; IFNA14 (IntAct/BioGRID) [PMID 26186194, 28514442, 33961781]; IFNA21 (IntAct/BioGRID) [PMID 28514442, 33961781]; IFNA5 (IntAct/BioGRID) [PMID 26186194, 28514442, 33961781]; IFNA7 (BioGRID) [PMID 33961781]; IFNA8 (IntAct/BioGRID) [PMID 26186194, 28514442, 33961781]; IGF2BP1 (BioGRID) [PMID 21642987].
IFIT1 interacts with ILF2 (IntAct/BioGRID) [PMID 21642987]; ISG15 (BioGRID) [PMID 16009940]; MAVS (BioGRID) [PMID 32877691]; MCCC1 (IntAct/BioGRID) [PMID 21642987]; MCCC2 (IntAct/BioGRID) [PMID 21642987]; MOV10 (IntAct/BioGRID) [PMID 21642987]; NCL (IntAct/BioGRID) [PMID 21642987]; NR3C1 (BioGRID) [PMID 31182584]; PABPC1 (IntAct/BioGRID) [PMID 21642987]; PABPC4 (IntAct/BioGRID) [PMID 21642987]; PC (IntAct/BioGRID) [PMID 21642987]; PCCA (IntAct/BioGRID) [PMID 21642987]; PCCB (IntAct/BioGRID) [PMID 21642987]; PHACTR4 (IntAct/BioGRID) [PMID 28514442, 33961781]; PRPS2 (BioGRID) [PMID 33961781]; RIOK1 (BioGRID) [PMID 21081503]; RPLP1 (IntAct/BioGRID) [PMID 21642987]; S100A7 (IntAct/BioGRID) [PMID 21642987]; SAP25 (BioGRID) [PMID 16449650]; SNRNP70 (IntAct/BioGRID) [PMID 21642987]; SNRPA (IntAct/BioGRID) [PMID 21642987]; SNRPA1 (IntAct/BioGRID) [PMID 21642987]; SNRPB (IntAct/BioGRID) [PMID 21642987]; SNRPB2 (IntAct/BioGRID) [PMID 21642987]; SNRPC (IntAct/BioGRID) [PMID 21642987].
IFIT1 interacts with SNRPD1 (IntAct/BioGRID) [PMID 21642987]; SNRPD2 (IntAct/BioGRID) [PMID 21642987]; SNRPD3 (IntAct/BioGRID) [PMID 21642987]; SNRPE (IntAct/BioGRID) [PMID 21642987]; SNRPF (IntAct/BioGRID) [PMID 21642987]; STING1 (IntAct/DIP) [PMID 19416887]; TAGLN (IntAct) [PMID 32774160]; TES (BioGRID) [PMID 28378594]; TFEB (IntAct/BioGRID) [PMID 26496610]; TOE1 (IntAct/BioGRID) [PMID 21642987]; TRIM67 (BioGRID) [PMID 36215168]; WEE2-AS1 (BioGRID) [PMID 36168628]; YBX1 (IntAct/BioGRID) [PMID 21642987].